positive regulation of ossification
Homo sapiens, Harmonizome dataset GO Biological Process Annotations 2023

Any process that activates or increases the frequency, rate or extent of bone formation. (Gene Ontology, GO_0045778)

Link: http://amigo.geneontology.org/amigo/term/GO_0045778
Set type: biological process
Association: gene-biological process associations from curated gene annotations
Measurement: association by literature curation

Genes (42):
ACVR1, ACVR2A, ACVR2B, ADGRV1, ALOX5, ANO6, ATP2B1, ATRAID, BMP2, BMP4, BMP6, BMP7, BMPR1A, BMPR1B, BMPR2, CCNA2, CYP27B1, FBN2, FZD9, GPM6B, ISG15, KL, MEF2C, NELL1, OSR2,
OXSR1, P2RX7, PKDCC, PTH, PTN, PTPN11, RXRA, RXRB, SLC20A2, SLC8A1, SOX11, TENT5A, TFAP2A, TMEM119, WNT4, WNT5A, ZBTB16
